Organism: Homo sapiens
Source: miEAA, GO Annotations indirect mature

microRNAs (2):
- hsa-miR-100-5p
- hsa-miR-98-5p

microRNA set: dolichyl monophosphate biosynthetic process (GO:0043048)
